Organism: Homo sapiens
Source: miEAA, miRTarBase mature

microRNAs (1):
- hsa-miR-26b-5p

microRNA set: TSGA10
